Organism: Homo sapiens
Source: Enrichr library Azimuth 2023
Set type: marker genes of a cell type
Resource: https://azimuth.hubmapconsortium.org/

Genes (9):
CD2, CD3D, CD3E, CLIC3, GZMA, GZMB, ITGB1, LGALS1, NKG7

Gene set: Lung v1-L2-CD8+ Naive T
